Organism: Homo sapiens
Source: TransmiR v3, ChIP-seq

Level 1: binding at a predicted promoter (197):
hsa-mir-7-1, hsa-mir-5189, hsa-mir-3913-2, hsa-mir-6770-2, hsa-mir-197, hsa-mir-6821, hsa-mir-10397, hsa-mir-6716, hsa-mir-1234, hsa-mir-5087, hsa-mir-5004, hsa-mir-6129, hsa-mir-3180-1, hsa-mir-9903, hsa-mir-4441, hsa-mir-564, hsa-mir-4515, hsa-mir-3162, hsa-mir-10401, hsa-mir-10396a, hsa-mir-4659b, hsa-mir-548v, hsa-mir-10395, hsa-mir-548z, hsa-mir-27b,
hsa-mir-3135a, hsa-mir-3198-1, hsa-mir-8070, hsa-mir-6073, hsa-mir-6721, hsa-mir-4751, hsa-mir-1909, hsa-mir-1205, hsa-mir-5787, hsa-mir-3180-4, hsa-mir-548t, hsa-mir-12136, hsa-mir-1228, hsa-mir-608, hsa-mir-4999, hsa-mir-6764, hsa-mir-665, hsa-mir-451b, hsa-mir-12115, hsa-mir-3671, hsa-mir-5192, hsa-mir-4656, hsa-mir-4530, hsa-mir-6511a-2, hsa-mir-24-1,
hsa-mir-4737, hsa-mir-6859-3, hsa-mir-148b, hsa-mir-7152, hsa-mir-6724-3, hsa-mir-1184-1, hsa-mir-671, hsa-mir-7112, hsa-mir-4638, hsa-mir-3678, hsa-mir-3180-5, hsa-mir-639, hsa-mir-1207, hsa-mir-7854, hsa-mir-4793, hsa-mir-657, hsa-mir-4754, hsa-mir-1538, hsa-mir-6796, hsa-mir-132, hsa-mir-3178, hsa-mir-2861, hsa-mir-6782, hsa-mir-563, hsa-mir-3128,
hsa-mir-6883, hsa-mir-4440, hsa-mir-550a-2, hsa-mir-3648-2, hsa-mir-6859-1, hsa-mir-199b, hsa-mir-3124, hsa-mir-3191, hsa-mir-11401, hsa-mir-4746, hsa-mir-568, hsa-mir-636, hsa-mir-6760, hsa-mir-12122, hsa-mir-6754, hsa-mir-1296, hsa-mir-7-2, hsa-mir-6132, hsa-mir-4714, hsa-mir-12119, hsa-mir-4477a, hsa-mir-4256, hsa-mir-3134, hsa-mir-6504, hsa-mir-1271,
hsa-mir-339, hsa-mir-139, hsa-mir-23b, hsa-mir-10392, hsa-mir-4455, hsa-mir-8089, hsa-mir-3180-2, hsa-mir-200c, hsa-mir-337, hsa-mir-1255b-2, hsa-mir-4794, hsa-mir-6842, hsa-mir-642a, hsa-mir-12130, hsa-mir-4713, hsa-mir-10394, hsa-mir-342, hsa-mir-10399, hsa-mir-1233-1, hsa-mir-3147, hsa-mir-1843, hsa-mir-3648-1, hsa-mir-651, hsa-mir-12128, hsa-mir-3188,
hsa-mir-12127, hsa-mir-4674, hsa-mir-141, hsa-mir-8076, hsa-mir-6762, hsa-mir-378a, hsa-mir-3690-1, hsa-mir-3960, hsa-mir-6800, hsa-mir-4278, hsa-mir-4660, hsa-mir-6737, hsa-mir-15a, hsa-mir-12114, hsa-mir-6746, hsa-mir-335, hsa-mir-4642, hsa-mir-5194, hsa-mir-338, hsa-mir-8071-1, hsa-mir-16-1, hsa-mir-3154, hsa-mir-5692c-2, hsa-mir-3180-3, hsa-mir-661,
hsa-mir-6724-1, hsa-mir-3155a, hsa-mir-9898, hsa-mir-6815, hsa-mir-5093, hsa-mir-548c, hsa-mir-6131, hsa-mir-4667, hsa-mir-4669, hsa-mir-422a, hsa-mir-1206, hsa-mir-5188, hsa-mir-548f-3, hsa-mir-1226, hsa-mir-1225, hsa-mir-5684, hsa-mir-5699, hsa-mir-4716, hsa-mir-612, hsa-mir-4761, hsa-mir-649, hsa-mir-4522, hsa-mir-4712, hsa-mir-153-1, hsa-mir-185,
hsa-mir-548h-2, hsa-mir-6081, hsa-mir-10523, hsa-mir-4640, hsa-mir-2467, hsa-mir-1183, hsa-mir-4508, hsa-mir-6505, hsa-mir-1250, hsa-mir-1179, hsa-mir-6125, hsa-mir-3613, hsa-mir-101-1, hsa-mir-8059, hsa-mir-340, hsa-mir-212, hsa-mir-4728, hsa-mir-6886, hsa-mir-3913-1, hsa-mir-7845, hsa-mir-3143, hsa-mir-7-3

Level 2: binding at a promoter supported by high-throughput data (422):
hsa-mir-6728, hsa-mir-761, hsa-mir-548h-3, hsa-mir-625, hsa-mir-1237, hsa-mir-378d-2, hsa-mir-3179-1, hsa-mir-6840, hsa-mir-25, hsa-mir-648, hsa-mir-4263, hsa-mir-7110, hsa-mir-6515, hsa-mir-6133, hsa-mir-4467, hsa-mir-5000, hsa-mir-3939, hsa-mir-600, hsa-mir-320b-2, hsa-mir-4315-2, hsa-mir-6084, hsa-mir-3132, hsa-mir-6869, hsa-mir-92b, hsa-mir-7161,
hsa-mir-6848, hsa-mir-4765, hsa-mir-3655, hsa-mir-548o-2, hsa-mir-4479, hsa-mir-3654, hsa-mir-4459, hsa-mir-769, hsa-mir-3173, hsa-mir-92a-1, hsa-mir-7705, hsa-mir-544b, hsa-mir-664b, hsa-mir-301a, hsa-mir-2355, hsa-mir-4453, hsa-mir-6894, hsa-mir-1227, hsa-mir-3192, hsa-mir-30c-1, hsa-mir-589, hsa-mir-183, hsa-mir-6768, hsa-mir-4648, hsa-mir-4782,
hsa-mir-6779, hsa-mir-4657, hsa-mir-1236, hsa-mir-6803, hsa-mir-6889, hsa-mir-6877, hsa-mir-1291, hsa-mir-140, hsa-mir-320a, hsa-mir-2278, hsa-mir-7851, hsa-mir-643, hsa-mir-3181, hsa-mir-933, hsa-mir-6890, hsa-mir-101-2, hsa-mir-3909, hsa-mir-6124, hsa-mir-4444-1, hsa-mir-1306, hsa-mir-22, hsa-mir-1908, hsa-mir-1181, hsa-mir-6895, hsa-mir-1914,
hsa-mir-6726, hsa-mir-939, hsa-mir-6770-3, hsa-mir-3940, hsa-mir-4449, hsa-mir-5047, hsa-mir-638, hsa-mir-4295, hsa-mir-3620, hsa-mir-4706, hsa-mir-591, hsa-mir-6773, hsa-mir-7706, hsa-mir-548d-1, hsa-mir-588, hsa-mir-6775, hsa-mir-4755, hsa-mir-4525, hsa-mir-4519, hsa-mir-548aw, hsa-mir-3115, hsa-mir-581, hsa-mir-4784, hsa-mir-922, hsa-mir-130b,
hsa-mir-1254-1, hsa-mir-6778, hsa-mir-3621, hsa-mir-558, hsa-mir-548al, hsa-mir-613, hsa-mir-4695, hsa-mir-6734, hsa-mir-6729, hsa-mir-765, hsa-mir-210, hsa-mir-4677, hsa-mir-6766, hsa-mir-4723, hsa-mir-6857, hsa-mir-626, hsa-mir-3941, hsa-mir-548l, hsa-mir-6508, hsa-mir-6882, hsa-mir-6776, hsa-mir-3659, hsa-mir-4720, hsa-mir-6832, hsa-mir-29b-2,
hsa-mir-5088, hsa-mir-4724, hsa-mir-8064, hsa-mir-4644, hsa-mir-6783, hsa-mir-647, hsa-mir-3138, hsa-mir-6786, hsa-let-7i, hsa-mir-4296, hsa-mir-26a-2, hsa-mir-4635, hsa-mir-3150a, hsa-mir-6847, hsa-mir-7974, hsa-mir-33a, hsa-mir-5585, hsa-mir-4749, hsa-mir-3121, hsa-mir-550a-3, hsa-mir-4258, hsa-mir-616, hsa-mir-567, hsa-mir-3140, hsa-mir-3651,
hsa-mir-4651, hsa-mir-2110, hsa-mir-3146, hsa-mir-454, hsa-mir-4512, hsa-mir-6735, hsa-mir-586, hsa-mir-3177, hsa-mir-4470, hsa-mir-5697, hsa-let-7a-1, hsa-mir-5581, hsa-mir-3686, hsa-mir-4771-2, hsa-mir-5706, hsa-mir-6770-1, hsa-mir-6750, hsa-mir-6070, hsa-mir-186, hsa-mir-548s, hsa-mir-6749, hsa-mir-4315-1, hsa-mir-6767, hsa-mir-6509, hsa-mir-4779,
hsa-mir-6849, hsa-mir-3198-2, hsa-mir-6748, hsa-mir-941-5, hsa-mir-664a, hsa-mir-182, hsa-mir-5094, hsa-mir-4730, hsa-mir-6850, hsa-mir-1304, hsa-mir-4690, hsa-mir-6733, hsa-mir-148a, hsa-mir-555, hsa-mir-6865, hsa-mir-3944, hsa-mir-8055, hsa-mir-2277, hsa-mir-762, hsa-mir-3130-2, hsa-mir-6772, hsa-mir-4742, hsa-mir-6758, hsa-mir-6843, hsa-mir-6741,
hsa-mir-3692, hsa-mir-6512, hsa-mir-3916, hsa-mir-6862-1, hsa-mir-3658, hsa-mir-3657, hsa-mir-1284, hsa-mir-4448, hsa-mir-1303, hsa-mir-611, hsa-mir-942, hsa-mir-6747, hsa-mir-5092, hsa-mir-548n, hsa-mir-4721, hsa-mir-6743, hsa-mir-491, hsa-mir-6727, hsa-mir-1302-5, hsa-mir-7111, hsa-mir-6780a, hsa-mir-3605, hsa-mir-6744, hsa-mir-6862-2, hsa-mir-4504,
hsa-mir-21, hsa-mir-6742, hsa-mir-4641, hsa-mir-6763, hsa-mir-1180, hsa-mir-1825, hsa-mir-6856, hsa-mir-7109, hsa-mir-630, hsa-mir-6806, hsa-mir-193a, hsa-mir-4666a, hsa-mir-6759, hsa-mir-1204, hsa-mir-6864, hsa-mir-425, hsa-mir-6844, hsa-mir-7107, hsa-mir-6801, hsa-mir-6751, hsa-mir-6837, hsa-mir-191, hsa-mir-3973, hsa-mir-577, hsa-mir-3912,
hsa-mir-3137, hsa-mir-4659a, hsa-mir-6506, hsa-mir-640, hsa-mir-5001, hsa-mir-6871, hsa-mir-5091, hsa-mir-3179-4, hsa-mir-6501, hsa-mir-4482, hsa-mir-6802, hsa-mir-484, hsa-mir-6769a, hsa-mir-6780b, hsa-mir-941-2, hsa-mir-6833, hsa-mir-921, hsa-mir-18a, hsa-mir-499a, hsa-mir-6816, hsa-mir-6812, hsa-mir-4458, hsa-mir-1307, hsa-mir-365b, hsa-mir-4646,
hsa-mir-579, hsa-mir-301b, hsa-mir-19a, hsa-mir-1278, hsa-mir-6855, hsa-mir-4729, hsa-mir-550a-1, hsa-mir-601, hsa-mir-3163, hsa-mir-571, hsa-mir-486-1, hsa-mir-6516, hsa-mir-6822, hsa-mir-4498, hsa-mir-3677, hsa-mir-3680-2, hsa-mir-614, hsa-mir-3652, hsa-mir-324, hsa-mir-937, hsa-mir-637, hsa-mir-17, hsa-mir-877, hsa-mir-635, hsa-mir-4727,
hsa-mir-6798, hsa-mir-3158-1, hsa-mir-5009, hsa-mir-95, hsa-mir-29c, hsa-mir-3199-2, hsa-mir-940, hsa-mir-4688, hsa-mir-6511a-1, hsa-mir-106b, hsa-mir-6885, hsa-mir-4753, hsa-mir-609, hsa-mir-19b-1, hsa-mir-3127, hsa-mir-6878, hsa-mir-7106, hsa-mir-6893, hsa-mir-6511b-2, hsa-mir-3618, hsa-mir-3064, hsa-mir-6875, hsa-mir-6789, hsa-mir-3160-1, hsa-mir-6825,
hsa-mir-5690, hsa-mir-6793, hsa-mir-6824, hsa-mir-6851, hsa-mir-4523, hsa-mir-6879, hsa-mir-6079, hsa-mir-4725, hsa-mir-6753, hsa-mir-6810, hsa-mir-6719, hsa-mir-593, hsa-let-7f-1, hsa-mir-3153, hsa-mir-30d, hsa-mir-96, hsa-mir-1539, hsa-mir-4738, hsa-mir-6884, hsa-mir-1285-1, hsa-mir-1290, hsa-mir-3122, hsa-mir-6804, hsa-mir-7150, hsa-mir-6834,
hsa-mir-30e, hsa-mir-554, hsa-mir-4668, hsa-mir-6807, hsa-mir-943, hsa-mir-7976, hsa-mir-3917, hsa-mir-556, hsa-mir-6514, hsa-mir-1182, hsa-mir-562, hsa-mir-4800, hsa-mir-20a, hsa-mir-548k, hsa-mir-6831, hsa-mir-3680-1, hsa-mir-548a-3, hsa-mir-4647, hsa-mir-4781, hsa-let-7g, hsa-mir-6866, hsa-mir-6854, hsa-mir-941-3, hsa-mir-1292, hsa-mir-4259,
hsa-mir-4775, hsa-mir-4665, hsa-mir-4750, hsa-mir-3942, hsa-mir-569, hsa-mir-3193, hsa-mir-4748, hsa-mir-590, hsa-mir-3656, hsa-let-7d, hsa-mir-1268b, hsa-mir-941-1, hsa-mir-6790, hsa-mir-6739, hsa-mir-4680, hsa-mir-2909, hsa-mir-6836, hsa-mir-345, hsa-mir-6861, hsa-mir-941-4, hsa-mir-629, hsa-mir-4654, hsa-mir-6873, hsa-mir-6781, hsa-mir-4685,
hsa-mir-5089, hsa-mir-1343, hsa-mir-580, hsa-mir-5582, hsa-mir-4744, hsa-mir-1322, hsa-mir-30b, hsa-mir-4673, hsa-mir-1293, hsa-mir-6511b-1, hsa-mir-628, hsa-mir-4292, hsa-mir-6797, hsa-mir-4745, hsa-mir-4796, hsa-mir-5187, hsa-mir-5090, hsa-mir-4517, hsa-mir-5695, hsa-mir-3691, hsa-mir-93, hsa-mir-4747

Transcription factor: MNT (MAX network transcriptional repressor)
